# AGGCAGU

Organism: Gallus gallus
Source: miEAA, miRBase Seed family mature

microRNAs (1):
gga-miR-34b-5p
